microRNA set: NT5C
Species: Homo sapiens
Database: miEAA, miRTarBase mature

microRNAs (10):
- hsa-miR-18a-3p
- hsa-miR-2861
- hsa-miR-320a-3p
- hsa-miR-3667-3p
- hsa-miR-4265
- hsa-miR-4296
- hsa-miR-4322
- hsa-miR-4763-5p
- hsa-miR-6886-3p
- hsa-miR-938
